Organism: Xenopus laevis
Source: Gene Ontology annotations
Aspect: biological process
Evidence codes: IEA electronic annotation

Genes annotated directly (1):
- bid.S (BH3 interacting domain death agonist S homeolog): acts upstream of or within, IEA

Further genes annotated to more specific terms (2):
- fbxw7.L (F-box and WD repeat domain containing 7 L homeolog)
- fbxw7.S (F-box and WD repeat domain containing 7 S homeolog)

GO term: positive regulation of intrinsic apoptotic signaling pathway
Any process that activates or increases the frequency, rate or extent of intrinsic apoptotic signaling pathway.
Identifier: GO:2001244
Synonyms: positive regulation of intrinsic apoptotic pathway; positive regulation of intrinsic apoptotic signalling pathway; positive regulation of mitochondrial-mediated apoptotic pathway
Parent terms: is a positive regulation of intracellular signal transduction; is a positive regulation of apoptotic signaling pathway; is a regulation of intrinsic apoptotic signaling pathway
Regulates: positively regulates intrinsic apoptotic signaling pathway
Child terms with annotated genes: positive regulation of oxidative stress-induced intrinsic apoptotic signaling pathway (2)
